Organism: Rattus norvegicus
Source: Gene Ontology annotations
Aspect: biological process
Evidence codes: IEA electronic annotation; ISO sequence orthology

Genes annotated directly (3):
- Tbx2 (T-box transcription factor 2): acts upstream of or within, ISO
- Ahr (aryl hydrocarbon receptor): involved in, IEA
- Wnt7b (Wnt family member 7B): acts upstream of or within, ISO

Further genes annotated to more specific terms (160):
Adcy10, Adprhl1, Alcam, App, Areg, Aurka, Auts2, Bcan, Bdnf, Bin3, Bmp4, Bsg, C9orf72, Cadm1, Ccdc134, Ccl11, Cd2ap, Cdk5, Cdk5r1, Cdkl3, Clstn3, Cobl, Cpne1, Csf1, Csf1r,
Cst5, Ctdspl2, Ctnnb1, Cttn, Cyfip1, Cyfip2, Dclk1, Dcx, Ddr1, Dvl1, Edn1, Edn2, Edn3, Ednra, Efna5, Eif2ak4, Emx1, Epb41l5, Esr1, Ext1, Fgf1, Fgf10, Fgfr2, Flrt1, Flrt3,
Fmn1, Garem2, Hdac6, Hnf1b, Hoxd13, Igsf3, Impact, Itga4, Itgb1, Jade2, Kdm1a, Kdm5b, Kif26b, Lamb2, Lhx1, Lhx2, Llph, Lrp6, Lzts2, Map1b, Mapt, Med1, Med12, Mesp1, Mir124-1,
Mir124-2, Mir124-3, Mir195, Mst1, Ndel1, Ndn, Nfix, Nin, Nlgn3, Notch1, Npr2, Nrn1, Nrp1, Nrp2, Pak6, Plxna1, Plxna3, Postn, Pou4f2, Pou4f3, Prickle1, Prkcz, Prkg1, Pthlh, Ptk7,
Raph1, Rarg, Rdh10, Robo1, S100b, S1pr1, Sall1, Sdc3, Sema3a, Sema3f, Sema5a, Sema5b, Sema7a, Septin7, Sfrp1, Sfrp2, Sfrp5, Sh3gl2, Shh, Sirt6, Slc12a2, Slc9a6, Slit1, Slit2, Slit3,
Slitrk1, Smo, Snx32, Sox9, Spag6l, Spg11, Spg21, Spry1, Spry2, Ssna1, St8sia2, Stk11, Tfap2c, Tgfb1, Tgfbr2, Tiam1, Tmem108, Tmtc3, Tnc, Tnn, Trim28, Tsc22d4, Ulk1, Ulk2, Usp9x,
Vangl2, Vcl, Wasf1, Wnt11, Wnt3a, Wnt5a, Yap1, Zeb2, Zfp568, Zfp84

GO term: developmental growth involved in morphogenesis
The increase in size or mass of an anatomical structure that contributes to the structure attaining its shape.
Identifier: GO:0060560
Synonyms: differential growth
Parent terms: is a developmental growth; part of anatomical structure morphogenesis
Child terms with annotated genes: growth involved in heart morphogenesis (7); axis elongation (32); growth plate cartilage chondrocyte growth (6); unidimensional cell growth (4); nephric duct elongation (1); collateral sprouting (15); sprouting of injured axon (1); mammary gland bud elongation (1); ureteric bud elongation (6); primary ureteric bud growth (1); prostate gland morphogenetic growth (4); mammary duct terminal end bud growth (8); ureteric bud invasion (3); neuron projection extension (90)
